# FOXD3 (forkhead box D3)

Organism: Homo sapiens
Source: RegNetwork

Targets (242):
A1CF, ACACA, ADAMTS10, ADAMTS6, AFF2, AGO4, AMBRA1, ANGPTL1, ANKRD13D, ANKRD28, ANKRD35, ARID1A, ARL6, ARMC7, ARX, ATP2A2, BAIAP2-DT, BCL6, BDNF, BMX, BPIFC, BRD1, C11orf96, C1QL3, C1QTNF3,
C2CD4D-AS1, C4orf33, CACYBP, CAPN6, CASP2, CASZ1, CAVIN4, CCDC81, CDAN1, CDKN2AIP, CELF2, CHN2, CILK1, CLCN3, CLDN8, CNTN3, CNTNAP4, COL4A1, COQ8B, CPEB2-DT, CTNNB1, CYFIP2, CYP26C1, CYTH3, DEPDC7,
DGKH, DNAJB7, DPP10, DUSP6, EFNA3, EIF3J, ENKD1, ERMN, ERRFI1, FAM174C, FAM178B, FEZF2, FGF9, FKBP9P1, FKTN, FOXN3, FOXP2, FRMD4A, FRMPD4, FYB2, GABRA3, GAS5, GATA5, GPM6B, GPR52,
GPRASP3, GPRIN1, GRB7, GRM5-AS1, HAND2, HEPACAM2, HHIP-AS1, HK2, HOXA3, HPCA, HPCAL1, IFTAP, INMT, INMT-MINDY4, ISM1, ITPRID1, KDM3A, KDM3B, KLF4, KLHL1, KRT10, LHX3, LHX9, LINC-PINT, LINC00307,
LINC01060, LMO1, LRRC52-AS1, LRRTM1, MASP1, MEF2C, MEIS1, MIR122, MIR1226, MIR1246, MIR1248, MIR1279, MIR1301, MIR137, MIR137HG, MIR140, MIR181A1, MIR181A1HG, MIR181B1, MIR196B, MIR198, MIR4439, MIR452, MIR4684, MIR5197,
MIR548AV, MIR5580, MIR595, MIR630, MIR663A, MIR663AHG, MITF, MMP15, MOV10, MSMO1, MXI1, MYCNOS, NDRG1, NEDD4, NEUROG2, NFIB, NFIL3, NFRKB, NOAZFP, NR2F2, NREP, NTF3, OR51B6, OR5H1, OR5H14,
OR5H15, OTX1, OTX2, PAX7, PDF, PEX5L, PGS1, POGLUT2, POU5F1, PPARGC1A, PPP1CB, PRIMA1, PRR34-AS1, PRRT4, RARB, RBBP7, RBM4, REEP4, RFX4, RND3, RNF103-CHMP3, RNF128, RNF220, RNU6-78P, RPE,
RSPO3, RXRG, SATB1, SCG3, SCGB3A1, SCML1, SDHAP1, SDHAP2, SEMA5B, SEMA6A, SGK1, SHOC1, SLC6A7, SNORA4, SNORA63, SNORA81, SNORD44, SNORD47, SNORD74, SNORD75, SNORD76, SNORD77, SNORD78, SNORD79, SNORD80,
SNORD81, SOX6, SPIRE1, SPP1, SPSB3, SSBP3, STAC3, STAU2-AS1, STPG4, SUGCT, TASOR, TBX1, TBX21, TBX3, TCF4, TCP11, TG, THSD1, TNRC6B, TOPBP1, TOX, TP63, TRAF3IP2, TRPM1, TSEN15,
TTN, UBE2E3, USP25, UTP14C, UTP23, YTHDF3, ZBTB20, ZBTB44, ZEB2, ZEB2-AS1, ZFHX3, ZFP92, ZFYVE1, ZNF175, ZNF385A, ZNF521, ZPBP2
